Organism: Drosophila melanogaster
Source: GTRD 18.06
Method: at least one ChIP-seq meta-cluster of the factor in the promoter, -1000 to +100 bp from the transcription start site

Bound genes (253):
CG5757, TRAM, Apoltp, CG2656, CG18549, mRpL23, pico, Elp5, hpo, RpL28, CG33169, CG12299, CG7601, IFT52, Reg-5, sgll, Hexo2, Boot, CG9004, Top1, CG33792, lncRNA:CR45668, GstE13, mars, RasGAP1,
lace, lqfR, mRpL41, CG5098, RpS4, Tcs5, EMC6, Smg5, CG31431, CG4338, Fem-1, RpL23A, Phs, Tob, yps, Mad, CG8372, CG33170, CG32767, l(1)G0320, RpL7, CG10435, Toll-7, CG15120, sti,
Stt3A, POSH, MICAL-like, eIF6, DUBAI, CG12935, snoRNA:Me28S-A774b, alc, RpS28b, CG6415, asRNA:CR44512, CG4049, E23, jar, Trp1, CenG1A, Gs2, CG8132, CG8079, lncRNA:CR45588, Hsp27, CG13921, eEF1gamma, Ufc1, Vha36-1,
aralar1, Uhg4, mir-4981, CG14610, CG5335, CG3552, unc-5, CG1275, snoRNA:Psi28S-3327a, CG6565, fok, mRpS10, asRNA:CR43257, lncRNA:CR45643, CG8320, CG3253, FBgn0260441, CG1607, CG10165, lncRNA:CR44619, Pbp95, snoRNA:Me28S-A982a, CG3437, MED30, snoRNA:Me28S-A774a,
CG13850, snoRNA:U49:66Da, Setd3, spartin, Vha16-5, Nacalpha, CG14434, sp3, Ns2, Atu, snoRNA:Or-CD11b, CG9399, Act5C, Rev1, CG34112, CG5973, Fbw5, SkpA, muskelin, CG11267, Regnase-1, Sec15, mRpS23, CG8360, CG6833,
CG4586, CG12974, LeuRS-m, Nup37, asRNA:CR45928, CG8389, Fbxl4, shot, CG3792, Polr2F, RpS27, CG17896, CG2993, PNPase, Adk2, CG14100, CG44286, Nelf-E, eIF1, CG5112, CG2930, CG17778, Fkbp14, lncRNA:CR42794, lncRNA:CR31044,
MFS10, magu, PGAP3, CG3609, asRNA:CR43964, CG9147, Cp190, Ptpmeg2, Hmt4-20, lncRNA:CR45168, mir-9378, sbb, RpL34b, CG15390, Mic26-27, RpL36, Trmt6, Gprk2, Dus2, RpS10b, CG7379, CG14762, snoRNA:Or-CD11c, sds22, bves,
CG8788, Mtl, Rrp5, Ugalt, lncRNA:CR44810, mrt, Lk6, Brf, CG7737, CG11857, ND-ASHI, Vha100-2, Art3, CG7632, CIA30, Gmd, Rtnl1, snoRNA:Psi28S-2949, X11L, CG32115, CG42699, for, Gnpat, cpo, snoRNA:U49:66Db,
bgcn, Hsepi, tral, yin, Dis3, Hr96, Rga, dpr20, Ripalpha, Pex11ab, RluA-1, Msp300, RpL14, Adck1, COX5B, Alg3, Bdp1, Mppe, Mybbp1A, CG12194, Tmem18, CHMP2B, rtet, CG8353, lncRNA:CR43126,
CG8187, lncRNA:CR31840, FBgn0036999, CG11309, pds5, CG42671, RpL37A, CG5611, snoRNA:Me28S-G3255a, FBgn0028336, CG13501, MAPk-Ak2, tank, snoRNA:Or-CD11a, asRNA:CR45999, fkh, ph-p, Ent2, CG12316, CG5916, eIF2Bbeta, CG5535, snoRNA:Or-aca5, Pi3K21B, CG3009,
moody, pzg, HmgZ

Factor: CG1792 (uncharacterized protein)
